# protein-containing complex localization to centriolar satellite (GO:0140706)

Organism: Homo sapiens
Source: miEAA, GO Annotations indirect mature

microRNAs (7):
- hsa-let-7b-5p
- hsa-let-7e-5p
- hsa-miR-124-3p
- hsa-miR-129-5p
- hsa-miR-33a-5p
- hsa-miR-8055
- hsa-miR-99b-3p
